NAC038 (AT2G24430) (part 2 of 2)
Arabidopsis thaliana, AGRIS AtRegNet

DAP-seq targets, PMID 27203113, continued:
AT4G10613, AT4G10660, AT4G10700, AT4G10720, AT4G10820, AT4G10955, AT4G11300, AT4G11385, AT4G11393, AT4G11410, AT4G11642, AT4G11670, AT4G11700, AT4G11730, AT4G11810, AT4G11900, AT4G11910, AT4G11945, AT4G11950, AT4G12065, AT4G12160, AT4G12170, AT4G12270, AT4G12334, AT4G12410,
AT4G12432, AT4G12450, AT4G12520, AT4G12690, AT4G12740, AT4G12930, AT4G13040, AT4G13070, AT4G13100, AT4G13120, AT4G13180, AT4G13230, AT4G13270, AT4G13470, AT4G13490, AT4G13530, AT4G13600, AT4G13710, AT4G13820, AT4G13840, AT4G13996, AT4G14060, AT4G14190, AT4G14225, AT4G14240,
AT4G14272, AT4G14305, AT4G14315, AT4G14368, AT4G14480, AT4G14530, AT4G14650, AT4G14743, AT4G14905, AT4G14930, AT4G14990, AT4G15040, AT4G15150, AT4G15165, AT4G15390, AT4G15430, AT4G15450, AT4G15520, AT4G15610, AT4G15630, AT4G15680, AT4G15720, AT4G15740, AT4G15860, AT4G15970,
AT4G15980, AT4G16000, AT4G16030, AT4G16050, AT4G16140, AT4G16155, AT4G16165, AT4G16190, AT4G16200, AT4G16220, AT4G16330, AT4G16460, AT4G16610, AT4G16640, AT4G16720, AT4G16810, AT4G16920, AT4G17000, AT4G17080, AT4G17180, AT4G17250, AT4G17260, AT4G17310, AT4G17370, AT4G17420,
AT4G17470, AT4G17480, AT4G17483, AT4G17565, AT4G17670, AT4G17713, AT4G17780, AT4G17830, AT4G17840, AT4G17850, AT4G17900, AT4G17940, AT4G18180, AT4G18250, AT4G18255, AT4G18340, AT4G18422, AT4G18425, AT4G18450, AT4G18540, AT4G18630, AT4G18920, AT4G18930, AT4G18970, AT4G19045,
AT4G19200, AT4G19239, AT4G19360, AT4G19370, AT4G19452, AT4G19460, AT4G19520, AT4G19580, AT4G19610, AT4G19720, AT4G19730, AT4G19740, AT4G19780, AT4G19820, AT4G19910, AT4G19980, AT4G19985, AT4G20040, AT4G20080, AT4G20190, AT4G20310, AT4G20320, AT4G20340, AT4G20790, AT4G20800,
AT4G20820, AT4G20860, AT4G21065, AT4G21260, AT4G21437, AT4G21445, AT4G21650, AT4G21770, AT4G21970, AT4G22000, AT4G22030, AT4G22120, AT4G22190, AT4G22265, AT4G22592, AT4G22640, AT4G22730, AT4G22740, AT4G22800, AT4G22820, AT4G22850, AT4G22900, AT4G23030, AT4G23580, AT4G23720,
AT4G23740, AT4G23930, AT4G23970, AT4G24060, AT4G24070, AT4G24100, AT4G24140, AT4G24170, AT4G24310, AT4G24320, AT4G24440, AT4G24480, AT4G24550, AT4G24750, AT4G24780, AT4G25160, AT4G25386, AT4G25580, AT4G25620, AT4G25690, AT4G25845, AT4G25940, AT4G26055, AT4G26095, AT4G26130,
AT4G26210, AT4G26255, AT4G26470, AT4G26540, AT4G26770, AT4G26820, AT4G26880, AT4G27052, AT4G27190, AT4G27250, AT4G27300, AT4G27390, AT4G27450, AT4G27570, AT4G27640, AT4G27810, AT4G27870, AT4G28020, AT4G28330, AT4G28340, AT4G28370, AT4G28430, AT4G28570, AT4G28800, AT4G28890,
AT4G28940, AT4G29030, AT4G29090, AT4G29100, AT4G29450, AT4G29548, AT4G29560, AT4G29570, AT4G29580, AT4G29620, AT4G29630, AT4G29640, AT4G29650, AT4G29690, AT4G29710, AT4G29990, AT4G30030, AT4G30040, AT4G30050, AT4G30250, AT4G30260, AT4G30400, AT4G30410, AT4G30650, AT4G30872,
AT4G30990, AT4G31010, AT4G31020, AT4G31080, AT4G31150, AT4G31240, AT4G31330, AT4G31470, AT4G31510, AT4G31620, AT4G31630, AT4G31640, AT4G31680, AT4G31690, AT4G31805, AT4G31810, AT4G31880, AT4G32080, AT4G32160, AT4G32220, AT4G32230, AT4G32342, AT4G32378, AT4G32440, AT4G32460,
AT4G32480, AT4G32510, AT4G32560, AT4G32760, AT4G32785, AT4G32960, AT4G32970, AT4G33080, AT4G33150, AT4G33230, AT4G33290, AT4G33420, AT4G33467, AT4G33590, AT4G33620, AT4G33625, AT4G33720, AT4G33740, AT4G33830, AT4G33860, AT4G33890, AT4G33920, AT4G33970, AT4G33980, AT4G34150,
AT4G34170, AT4G34220, AT4G34330, AT4G34380, AT4G34480, AT4G34550, AT4G34555, AT4G34588, AT4G34600, AT4G34670, AT4G34770, AT4G34920, AT4G34930, AT4G35025, AT4G35030, AT4G35160, AT4G35240, AT4G35380, AT4G35655, AT4G35670, AT4G35680, AT4G35720, AT4G35810, AT4G35820, AT4G35837,
AT4G35850, AT4G35905, AT4G36105, AT4G36390, AT4G36420, AT4G36430, AT4G36520, AT4G36610, AT4G36700, AT4G36770, AT4G36790, AT4G36840, AT4G36925, AT4G36945, AT4G36988, AT4G37180, AT4G37420, AT4G37530, AT4G37705, AT4G37710, AT4G37850, AT4G37860, AT4G37900, AT4G38060, AT4G38070,
AT4G38300, AT4G38552, AT4G38790, AT4G38860, AT4G38950, AT4G39020, AT4G39140, AT4G39670, AT4G39672, AT4G39780, AT4G39810, AT4G39840, AT4G40070, AT5G01080, AT5G01090, AT5G01150, AT5G01250, AT5G01320, AT5G01380, AT5G01849, AT5G01860, AT5G01890, AT5G01950, AT5G02090, AT5G02180,
AT5G02280, AT5G02385, AT5G02550, AT5G02570, AT5G02640, AT5G02760, AT5G03000, AT5G03020, AT5G03110, AT5G03310, AT5G03435, AT5G03452, AT5G03545, AT5G03580, AT5G03620, AT5G03750, AT5G03795, AT5G03820, AT5G03858, AT5G03880, AT5G04000, AT5G04310, AT5G04390, AT5G04730, AT5G04780,
AT5G04810, AT5G04830, AT5G04920, AT5G04980, AT5G05025, AT5G05050, AT5G05130, AT5G05200, AT5G05320, AT5G05520, AT5G05570, AT5G05795, AT5G05880, AT5G05910, AT5G05960, AT5G06110, AT5G06270, AT5G06330, AT5G06380, AT5G06470, AT5G06520, AT5G06560, AT5G06610, AT5G06730, AT5G06830,
AT5G07090, AT5G07215, AT5G07600, AT5G07630, AT5G07640, AT5G07710, AT5G07850, AT5G07870, AT5G07980, AT5G08010, AT5G08270, AT5G08391, AT5G08430, AT5G08480, AT5G09480, AT5G09560, AT5G09620, AT5G09770, AT5G09795, AT5G10010, AT5G10040, AT5G10070, AT5G10080, AT5G10110, AT5G10210,
AT5G10460, AT5G10525, AT5G10770, AT5G10946, AT5G11070, AT5G11140, AT5G11242, AT5G11410, AT5G11620, AT5G11730, AT5G11840, AT5G11930, AT5G11960, AT5G11990, AT5G12050, AT5G12300, AT5G12420, AT5G12960, AT5G13070, AT5G13130, AT5G13140, AT5G13181, AT5G13250, AT5G13350, AT5G13370,
AT5G13760, AT5G13810, AT5G14210, AT5G14280, AT5G14440, AT5G14602, AT5G14700, AT5G14840, AT5G14880, AT5G14890, AT5G14940, AT5G14980, AT5G14990, AT5G15040, AT5G15050, AT5G15120, AT5G15190, AT5G15220, AT5G15360, AT5G15480, AT5G15680, AT5G15690, AT5G15725, AT5G15810, AT5G15990,
AT5G16090, AT5G16110, AT5G16210, AT5G16240, AT5G16280, AT5G16350, AT5G16360, AT5G16410, AT5G16453, AT5G16470, AT5G16567, AT5G16590, AT5G16720, AT5G16730, AT5G16900, AT5G17110, AT5G17130, AT5G17350, AT5G17510, AT5G17580, AT5G17720, AT5G17730, AT5G17760, AT5G17830, AT5G18130,
AT5G18310, AT5G18350, AT5G18407, AT5G18450, AT5G18490, AT5G18600, AT5G18640, AT5G18661, AT5G18755, AT5G18840, AT5G18850, AT5G18910, AT5G19030, AT5G19090, AT5G19095, AT5G19170, AT5G19221, AT5G19440, AT5G19540, AT5G19740, AT5G19760, AT5G19800, AT5G19870, AT5G20030, AT5G20090,
AT5G20260, AT5G20310, AT5G20440, AT5G20670, AT5G20700, AT5G20800, AT5G20940, AT5G20950, AT5G21005, AT5G21105, AT5G21280, AT5G22180, AT5G22200, AT5G22210, AT5G22270, AT5G22310, AT5G22355, AT5G22460, AT5G22470, AT5G22490, AT5G22555, AT5G22730, AT5G23100, AT5G23110, AT5G23170,
AT5G23180, AT5G23360, AT5G23413, AT5G23510, AT5G23520, AT5G23710, AT5G23870, AT5G23970, AT5G24010, AT5G24040, AT5G24080, AT5G24100, AT5G24155, AT5G24260, AT5G24320, AT5G24350, AT5G24430, AT5G24750, AT5G24790, AT5G24810, AT5G24940, AT5G24970, AT5G25102, AT5G25210, AT5G25240,
AT5G25260, AT5G25320, AT5G25400, AT5G25420, AT5G25430, AT5G25440, AT5G25451, AT5G25530, AT5G25590, AT5G25615, AT5G25820, AT5G25930, AT5G26010, AT5G26070, AT5G26080, AT5G26100, AT5G26114, AT5G26130, AT5G26250, AT5G26270, AT5G26300, AT5G26320, AT5G26330, AT5G26600, AT5G26622,
AT5G26630, AT5G26717, AT5G27280, AT5G27430, AT5G27470, AT5G27510, AT5G27715, AT5G27771, AT5G27920, AT5G27945, AT5G27990, AT5G28010, AT5G28050, AT5G28073, AT5G28143, AT5G28220, AT5G28250, AT5G28285, AT5G28295, AT5G28310, AT5G28470, AT5G28620, AT5G28635, AT5G28637, AT5G28690,
AT5G28776, AT5G28885, AT5G28960, AT5G28996, AT5G29015, AT5G29295, AT5G29560, AT5G30390, AT5G30490, AT5G31821, AT5G32072, AT5G32630, AT5G32825, AT5G33285, AT5G33350, AT5G33370, AT5G33420, AT5G34770, AT5G34839, AT5G34854, AT5G34945, AT5G35200, AT5G35310, AT5G35370, AT5G35420,
AT5G35450, AT5G35510, AT5G35601, AT5G35608, AT5G35643, AT5G35660, AT5G35732, AT5G35805, AT5G35860, AT5G35926, AT5G35930, AT5G35950, AT5G35960, AT5G36210, AT5G36230, AT5G36240, AT5G36260, AT5G36270, AT5G36293, AT5G36900, AT5G36937, AT5G36990, AT5G37040, AT5G37140, AT5G37145,
AT5G37170, AT5G37175, AT5G37200, AT5G37210, AT5G37220, AT5G37320, AT5G37340, AT5G37450, AT5G37474, AT5G37475, AT5G37490, AT5G37540, AT5G37570, AT5G37650, AT5G37710, AT5G37730, AT5G37870, AT5G37970, AT5G38005, AT5G38100, AT5G38130, AT5G38240, AT5G38250, AT5G38386, AT5G38390,
AT5G38396, AT5G38610, AT5G38710, AT5G38790, AT5G38870, AT5G39000, AT5G39240, AT5G39460, AT5G39470, AT5G39570, AT5G39861, AT5G39863, AT5G40050, AT5G40070, AT5G40100, AT5G40382, AT5G40590, AT5G40680, AT5G40790, AT5G41180, AT5G41310, AT5G41614, AT5G41800, AT5G41890, AT5G41960,
AT5G42050, AT5G42070, AT5G42120, AT5G42203, AT5G42232, AT5G42290, AT5G42410, AT5G42490, AT5G42505, AT5G42620, AT5G42655, AT5G42680, AT5G42830, AT5G42850, AT5G42930, AT5G42950, AT5G43065, AT5G43120, AT5G43140, AT5G43240, AT5G43405, AT5G43410, AT5G43420, AT5G43520, AT5G43535,
AT5G43550, AT5G43590, AT5G43790, AT5G43870, AT5G44220, AT5G44310, AT5G44360, AT5G44375, AT5G44390, AT5G44400, AT5G44410, AT5G44500, AT5G44540, AT5G44550, AT5G44572, AT5G44630, AT5G44660, AT5G44680, AT5G44690, AT5G44710, AT5G44894, AT5G44960, AT5G45085, AT5G45120, AT5G45170,
AT5G45200, AT5G45210, AT5G45240, AT5G45275, AT5G45320, AT5G45510, AT5G45540, AT5G45630, AT5G45650, AT5G45660, AT5G45840, AT5G45850, AT5G45990, AT5G46000, AT5G46100, AT5G46105, AT5G46170, AT5G46300, AT5G46490, AT5G46510, AT5G46530, AT5G46600, AT5G46720, AT5G46877, AT5G47060,
AT5G47150, AT5G47190, AT5G47229, AT5G47306, AT5G47360, AT5G47440, AT5G47530, AT5G47710, AT5G47920, AT5G47940, AT5G47950, AT5G47970, AT5G48060, AT5G48130, AT5G48510, AT5G48650, AT5G48690, AT5G48710, AT5G48740, AT5G48940, AT5G49100, AT5G49110, AT5G49120, AT5G49350, AT5G49525,
AT5G49680, AT5G49760, AT5G49770, AT5G49920, AT5G50000, AT5G50090, AT5G50136, AT5G50175, AT5G50290, AT5G50460, AT5G51090, AT5G51110, AT5G51130, AT5G51140, AT5G51260, AT5G51320, AT5G51490, AT5G51500, AT5G51510, AT5G51560, AT5G51880, AT5G51920, AT5G51930, AT5G52030, AT5G52150,
AT5G52220, AT5G52270, AT5G52420, AT5G52480, AT5G52490, AT5G52620, AT5G52690, AT5G52780, AT5G52890, AT5G52901, AT5G52930, AT5G53010, AT5G53110, AT5G53220, AT5G53260, AT5G53340, AT5G53380, AT5G53420, AT5G53440, AT5G53490, AT5G53540, AT5G53570, AT5G53588, AT5G53590, AT5G53600,
AT5G53635, AT5G53770, AT5G53820, AT5G53830, AT5G53905, AT5G53920, AT5G53960, AT5G54010, AT5G54045, AT5G54130, AT5G54145, AT5G54148, AT5G54200, AT5G54210, AT5G54300, AT5G54585, AT5G54661, AT5G54860, AT5G54865, AT5G54990, AT5G55056, AT5G55180, AT5G55420, AT5G55520, AT5G55830,
AT5G55950, AT5G56369, AT5G56390, AT5G56520, AT5G56690, AT5G56850, AT5G56880, AT5G56890, AT5G56960, AT5G57060, AT5G57080, AT5G57130, AT5G57310, AT5G57345, AT5G57391, AT5G57410, AT5G57480, AT5G57510, AT5G57580, AT5G57670, AT5G57700, AT5G57720, AT5G57730, AT5G57770, AT5G57790,
AT5G57910, AT5G58120, AT5G58375, AT5G58412, AT5G58570, AT5G58660, AT5G58750, AT5G58790, AT5G58820, AT5G58830, AT5G58840, AT5G58880, AT5G59020, AT5G59050, AT5G59055, AT5G59070, AT5G59080, AT5G59100, AT5G59110, AT5G59130, AT5G59190, AT5G59305, AT5G59540, AT5G59770, AT5G59790,
AT5G60010, AT5G60022, AT5G60060, AT5G60070, AT5G60080, AT5G60090, AT5G60260, AT5G60520, AT5G60530, AT5G60580, AT5G60680, AT5G60700, AT5G60710, AT5G60720, AT5G60840, AT5G61100, AT5G61120, AT5G61260, AT5G61290, AT5G61350, AT5G61360, AT5G61370, AT5G61390, AT5G61560, AT5G61710,
AT5G61750, AT5G61880, AT5G61890, AT5G61970, AT5G61990, AT5G62030, AT5G62065, AT5G62280, AT5G62400, AT5G62627, AT5G62720, AT5G62730, AT5G62750, AT5G62800, AT5G62820, AT5G62890, AT5G62900, AT5G62970, AT5G63070, AT5G63180, AT5G63190, AT5G63410, AT5G63520, AT5G63630, AT5G63710,
AT5G64110, AT5G64120, AT5G64190, AT5G64230, AT5G64250, AT5G64430, AT5G64790, AT5G65130, AT5G65166, AT5G65207, AT5G65305, AT5G65360, AT5G65533, AT5G65687, AT5G65840, AT5G65910, AT5G66070, AT5G66080, AT5G66220, AT5G66260, AT5G66550, AT5G66631, AT5G66790, AT5G66817, AT5G66950,
AT5G67020, AT5G67090, AT5G67140, AT5G67220, AT5G67290, AT5G67411, AT5G67540, AT5G67640, AT5MAT, ATBETAFRUCT4, ATBFRUCT1, ATCAD4, ATCES1, ATCHR12, ATCHX1, ATCHX13, ATCRT1, ATCSLA09, ATCSLA15, ATDUF1, ATE2F2, ATERDJ3B, ATG8D, ATG8H, ATHM3,
ATHXK4, ATL1F, ATL8, ATLP-1, ATM, ATMAK3, ATML1, AtMYB103, ATMYC1, ATOZI1, ATPI4K ALPHA, ATPMEPCRD, ATPP2-B3, ATPXG2, ATRX, AtS40-3, ATSK12, AtSPO22, ATTPPA, ATVPS33, ATXR6, AUD1, AVP1, AZG2, B120,
B73, BAC2, BAG1, BAG2, BAK1, BAM5, BAM6, BAN, BAP2, BARS1, BAT1, BBD1, BBX10, BBX21, BBX28, BBX31, BBX32, BBX9, BCAT-2, BCCP2, BCS1, BEE1, BEH4, BEL1, BETA-OHASE 1,
BETA-VPE, BFT, BG3, BGAL1, BGAL14, BGAL17, BGAL4, BGAL5, BGAL9, BGL2, BGLU11, BGLU16, BGLU2, BGLU21, BGLU3, BGLU41, BGLU46, BGLU47, BGLU5, BGLU7, bHLH071, bHLH093, BHLH100, BHLH101, bHLH11,
BIM2, BIP3, BLH1, BLH11, BLH3, BLH4, BME3, BNQ2, BOA, BOR1, BOR4, BOR5, BPEp, BPM1, BPS1, BR6OX1, BRC1, BRG1, BRG2, BRG3, BRH1, BRL2, BSK1, BSK11, BSK3,
BSK6, BSK9, BST1, BT1, BT4, BUD2, BXL2, BXL3, BZIP24, BZIP25, BZIP27, bZIP58, BZIP61, bZIP75, BZIP9, BZO1, C/VIF1, C/VIF2, C2, C4H, CA2, CAB1, CAB2, CAB3, CAD1,
CAD5, CAD9, CAM9, Cand2, Cand8, CASP2, CASP5, CAT2, CAX4, CB5-C, CBF1, CBL6, CBL7, CBL9, CBSX3, CCD7, CCD8, CcdA, CCL, CCR4, CDC20.1, cdc2cAt, CDC48B, CDEF1, CDKC;1,
CDKD1;3, CDR1, CDS5, CEL3, CEL5, CEN2, CEP1, CER1, CER2, CFM2, CGR3, CHAT, ChiC, CHLM, CHR5, CHX10, CHX11, CHX12, CHX14, CHX17, CHX2, CHX25, CHX27, CHX6A, CIB22,
CID9, CINV1, CIPK12, CIPK17, CIPK20, CIPK21, CIPK7, CKI1, CKL13, CKX1, CLC-A, CLE1, CLE10, CLE11, CLE26, CLE4, CLE44, CLE45, CLE7, CLE9, CLH1, CLL1, CLL2, CLPB2, CLPP4,
CLPR4, CMPG1, CMT1, CMT3, CNGC16, CNGC8, CO, COB, COBL10, COBL2, COL5, COW1, CP1, CPFTSY, cpHsc70-2, CPI1, CPK14, CPK16, CPK18, CPK24, CPK25, CPK29, CPK34, CPK5, CPL1,
CPR1, CPSF30, cPT5, CRK10, CRK13, CRK18, CRK2, CRK24, CRK25, CRK32, CRK36, CRK37, CRK38, CRK41, CRK42, CRK5, CRP4, CSD2, CSLB01, CSLB03, CSLD2, CSLD4, CSLD5, CSLG1, CSLG2,
CSY1, CTC1, CTF2B, CuAO1, CUL3, CUL3B, CUTA, CVL1, CVP2, CWINV5, cwINV6, CYC1BAT, CYC3B, CYCA2;3, CYCA3;3, CYCB2;1, CYCD1;1, CYCD7;1, CYCP4;1, CYP38, CYP702A1, CYP702A2, CYP702A3, CYP702A7P, CYP702A8,
CYP704B1, CYP705A1, CYP705A15, CYP705A16, CYP705A23, CYP705A3, CYP705A4, CYP707A1, CYP707A2, CYP707A3, CYP708A1, CYP709B1, CYP709B2, CYP710A1, CYP711A1, CYP712A2, CYP714A2, CYP715A1, CYP716A1, CYP718, CYP71A15, CYP71A25, CYP71A27, CYP71B10, CYP71B13,
CYP71B16, CYP71B21, CYP71B24, CYP71B26, CYP71B27, CYP71B32, CYP71B33, CYP71B36, CYP71B37, CYP71B5, CYP71B9, CYP722A1, CYP72A9, CYP76C1, CYP76C2, CYP76C5, CYP78A10, CYP78A5, CYP78A6, CYP78A8, CYP79C1, CYP79C2, CYP79F1, CYP81D11, CYP81D4,
CYP81D5, CYP81G1, CYP83A1, CYP83B1, CYP86A1, CYP86C1, CYP86C2, CYP86C3, CYP93D1, CYP94B1, CYP94B2, CYP94B3, CYP94C1, CYP96A1, CYP96A10, CYP96A2, CYP96A3, CYP96A4, CYP96A5, CYP96A7, CYP97A3, CYSA, CYSC1, CYT1, D27,
D2HGDH, DAA1, DABB1, DAD1, DAZ1, DAZ2, DBR1, ddf2, DEG2, DEG9, DES-1-LIKE, DFB, DFC, DFR, DG1, DGAT3, DGD1, DGK4, DGR1, DHAR3, DIN10, DIN9, DiT2.2, DJ1A, DJ1B,
DLAH, DML2, DOF2, DOF4.7, DOF6, DOGT1, DOT1, DOX1, DPA, DPB, DPE1, DREB19, DREB26, DRM1, DRM2, DRP4C, DSEL, DUF 10, DUF7, DVL21, DWF4, DXPS1, E1 ALPHA, EBS1, EBS3,
EC1.2, EC1.3, EC1.4, ECHIA, ECT10, EDA18, EDA2, EDA36, EDA5, EDA6, EDS5, eEF-1Bb1, EER4, EGY1, EGY2, EIF2, EIF4A-2, EIF4G, eIF6B, ELF4-L1, ELF5A-1, ELF9, ELP1, EMB1467, emb1513,
EMB1895, emb2076, EMB2107, EMB2271, emb2410, EMB2423, emb2444, EMB2654, EMB2730, emb2731, emb2742, EMB2744, EMB2758, EMB2795, EMB3011, EMB3126, EMB3135, EMF1, EMS1, ENA, ENODL22, ENODL9, ERD1, ERD15, ERD5,
ERD7, ERF1, ERF10, ERF104, ERF11, ERF14, ERF2, ERF8, ERL1, ERO1, ESM1, ESP, ETP1, ETR2, ETT, EXL6, EXO70A2, EXO70A3, EXO70B2, EXO70H5, EXO70H7, EXPA1, EXPA10, EXPA18, EXPA21,
EXPA8, EXPB2, EXT-like, EXT13, FAB1B, FACT, FAD2, FAD6, FAF2, FAF3, FAH1, FAP2, FAR1, FAR4, FAR6, FBA2, FD1, FER2, FEZ, FH3, FH4, FH8, FHL, FHY1, FIP1,
FIP2, FKBP15-1, FKF1, FLA11, FLA12, FLA2, FLA21, FLS2, FLS3, FLS5, FLS6, FMO, FMO GS-OX3, FMO GS-OX4, FNR1, FOLB2, FP3, FPF1, FQR1, FRB1, FRO1, FRO3, FRO5, FRS6, FRUCT5,
FTIP1, FTM1, FTSH6, FUG1, FUR1, FUS3, FUS9, FUT4, FYPP1, G18F, G2484-1, G3Pp1, G3Pp2, G3Pp3, G3Pp5, G6PD2, GA1, GA2, GAD5, GAE5, GAE6, GALS2, GALS3, GAMT1, GATA13,
GATA19, GATA20, GATA23, GATA3, GATA4, GATA5, GATB, GATL10, GATL3, GAUT14, GBF6, GCL2, GCT, GDI, GDI1, GDPD3, GDU2, GDU5, GEA6, GER1, GER3, GFAT, GGP3, GGPS4, GGT2,
GGT3, GH3.17, GH9B11, GH9B12, GH9B13, GH9C3, GHR1, GHS1, GI, GID1C, GILP, GIP2, GL2, GlcNAc1pUT1, GLIP1, GLIP6, GLK2, GLP4, GLR1.1, GLR1.3, GLR2.2, GLR2.3, GLR2.8, GLR2.9, GLT1,
GLTP1, GMI1, GNA1, GolS1, GolS7, GONST4, GPAT6, GPAT8, GPCR, GPK1, GR-RBP1, GRF10, GRF9, GRP19, GRP2B, GRXS13, GSA2, GSL09, GSL11, GSO1, GSO2, GSTF12, GSTF4, GSTF7, GSTU14,
GSTU20, GSTU23, GSTU5, GT13, GT18, GT2, GTB1, GTE7, GTR2, GulLO5, GulLO6, GUS1, GUS3, GUT15, GXM2, HA2, HA3, HA4, HA6, HA8, HAI2, HAL3A, HAM2, HAOX2, HAP13,
HAP8, HB-1, HB-12, HB-2, HB-3, HB-7, HB16, HB17, HB18, HB2, HB21, HB31, HBT, HCF173, HCF208, HCF243, HCF244, HDA7, HDG2, HDG4, HDG7, HDK, HEC3, HEMA2, HEMA3,
hemf2, HEMG2, HEN4, HEXO1, HGL1, HHP1, HINT3, HIPP21, HIPP22, HIPP25, HIR1, HIR2, HIS1-3, HK1, HK2, HKL3, HMA2, HMG2, HMGB1, HMGS, HMT-1, HMT3, HO4, HOG1, HRD,
Hrd1A, HRS1, HSD5, HSF4, HSFA3, HSFA6A, HSL1, HSP90.1, HT1, HTA7, HTB9, HTH, HUB2, HVA22B, HYR1, IAA1, IAA10, IAA14, IAA18, IAA28, IAA29, IAA30, IAGLU, IBR1, IBS1,
ICDH, ICK1, ICME-LIKE2, IDA, IDD16, IDD4, IDD5, IDL1, IDL2, IDL3, IDL4, IGMT4, IKU2, ILL2, ILL5, ILR3, IMPA-8, IMS1, INO80, IOS1, IP5PII, IPK1, IPT7, IQD13, iqd15,
IQD19, IQD3, iqd32, Iqd4, IQD6, IRT3, IRX12, IRX3, ISA1, ISU3, J20, JAG, JAL23, JAL34, JAR1, JAZ1, JLO, JMJ14, JP630, KAC2, KAK, KAN2, KCO2, KCS1, KCS19,
KCS2, KCS21, KCS6, KIPK, KLCR1, KLCR2, KNAT4, KOB1, KOR2, KP1, KPL, KRP6, KT1, KT5, KUP10, KUP6, LAC10, LAC14, LAC17, LAC3, LAC5, LACS2, LACS4, LAF1, LARP6c,
LAS1, LATE, LBD11, LBD13, LBD20, LBD29, LBD37, LBD38, LBD7, LBO1, LCR1, LCR40, LCR48, LCR49, LCR5, LCR54, LCR56, LCR63, LCR71, LCR72, LCR76, LCR84, LCV3, LECRKA4.2, LFR,
LHCA2, LHCB2.2, LHCB2.3, LHT7, LOG4, LOG5, LOG6, LOX1, LOX2, LOX5, LOX6, LPP4, LPPepsilon1, LPR2, LpxA, LRL1, LRL3, LRR XI-23, LSH4, LSH9, LSMT-L, LTA3, LTPG1, LUP1, LURP1,
M17, MAC5C, MAKR4, MAKR5, MAM1, MAN1, MAP2B, MAP65-5, MAP70-4, MAPKKK13, MAPKKK16, MAPKKK19, MAPKKK20, MAX2, MBD11, MBD3, MBD7, MBF1C, MC2, MC5, MC6, MC8, MC9, MCA2, MCCA,
MCM5, MDAR1, MDH, MDHAR, MDP40, MEB1, MEB2, MEE16, MEE18, MEE26, MEE44, MEE47, MEE66, MEE8, MEF22, MEF3, MEI1, MES10, MES17, MES9, MGL, MGT3, MIF1, MIF3, MIOX2,
MIOX4, MIOX5, MIPS1, MIPS2, MIR156f, MIR156h, MIR157c, MIR158a, MIR158b, MIR159a, MIR164c, MIR165b, MIR166e, MIR167c, MIR169b, MIR172e, MIR173, MIR397a, MIR399a, MIR406, MIR416, MIR418, MIR822, MIR823, MIR837,
MIR842, MIR852, MKK10, MKK7, MLO13, MLO2, MLO9, MLP-300B, MMD1, mMDH2, MMP, MOR1, MORF9, MOS6, MP, MPK1, MPK14, MPK5, MPL1, MRH6, MRLK, MSH6, MSI3, MSL4, MSL5,
MSL9, MSRB7, MSS1, MTHSC70-2, MTO2, MTPA1, MUG5, MUG6, MYB0, MYB107, MYB112, MYB119, MYB120, MYB14, MYB15, MYB16, MYB17, MYB19, MYB20, MYB23, MYB26, MYB28, MYB30, MYB31, MYB4,
MYB40, MYB49, MYB52, MYB55, MYB56, MYB62, MYB65, MYB67, MYB72, MYB74, MYB76, MYB79, MYB80, MYB82, MYB83, MYB85, MYB90, MYB96, MYB98, MYC3, NAC006, NAC007, NAC010, NAC012, NAC016,
NAC045, NAC047, NAC048, NAC052, NAC057, NAC064, NAC069, NAC070, NAC073, NAC074, NAC077, NAC083, NAC085, NAC086, NAC090, NAC094, NAC100, NAC105, NAC3, NACA5, NADK1, NADP-ME1, NAKR3, NAMT1, NAP,
NAP12, NAS1, NAS2, NAS4, NBP35, NCED2, NCED5, NCED6, NDA2, NDB2, NDB3, NDB4, NDF5, NdhT, NDT1, NEK2, NEK4, NERD, NET1A, NET1C, NET2D, NF-YA1, NF-YA8, NF-YA9, NF-YB12,
NF-YB5, NGA3, NHL1, NHL25, NHX6, NIA1, NIC2, NIC3, NIK2, NIP1;2, NIP5;1, NIT2, NLA, NLP7, NMT1, NOP56, NPC1, NPC4, NPH3, NPQ4, NPR3, NPR4, NPSN12, NPY5, NRPD1A,
NRPE3B, NRT1.6, NRT1.7, NRT1.8, NRT1:2, NRT2.2, NRT2.3, NSH3, NSH4, NSP2, NST-K1, NTL, NTRB, NTRC, NTT1, NUC, NUC-L2, NUDT10, NUDT22, OBP2, OBP4, OCT1, OCT5, OFP1, OFP14,
OFP17, OFP7, OFP9, OPR2, OPT1, OPT5, OPT6, OPT7, OPT8, ORP1A, ORP1C, ORP2A, ORP4A, ORTHL, OSM34, OTP51, OTP82, OTS2, OWL1, p24delta5, P5CS2, PAB1, PAB7, PAD3, PAD4,
PAE1, PAL3, PAO2, PAP1, PAP11, PAP13, PAP14, PAP17, PAP28, PAP6, PAP7, PAR1, PARC6, PATL1, PBP1, PBS1, PCB2, PCK1, PCL1, PCR1, PCR2, PDAT, PDC3, pde194, PDE337,
PDF1, PDF1.5, PDF2, PDIL2-2, PDK1, PDLP4, PEN1, PEN2, PEPKR2, PER64, PERK14, PES2, PETE1, PEX10, PFA-DSP1, PFD3, PFK7, PFT1, PG2, PGAZAT, PGGT-I, PGIP1, PGL4, PGM, PGP1,
PGP10, PGR5, PGSIP3, PGSIP4, PGSIP5, PHB, PHO1;H1, PHOS32, PHOT1, PHR1, PHT1;2, PHT1;4, PHT1;8, PHT3;2, PHT4;2, PHV, PHYLLO, PIE1, PIF4, PIN1, PIN7, PIN8, PIP1;4, PIP3, PIRL2,
PK3, PKDM7D, PKp3, PKR2, PLA-I{beta]2, PLA2-ALPHA, PLA2-GAMMA, PLAT3, PLC2, PLDALPHA3, PLDBETA2, PLDP1, PLDP2, PLIM2a, PLL2, PLL3, PLL4, PLP4, PLP6, PMAT1, PMAT2, PMD2, PMDH1, PME5, PME61,
PMI1, PMSR1, PMSR4, PMT1, PMT2, PMT5, PMT6, PNG1, PnsB5, PnsL2, Pol{lambda}, POP1, PORB, PP2-A11, PP2-A14, PP2-A2, PP2-A8, PP2-B15, PP2-B2, PP2-B5, PP2-B8, PP2AA2, PP2C5, PP2C52, PPa5,
PPa6, PPC4, PPD6, PPDK, PPH, PPOX, PR4, PR5K, PRA1.B3, PRA1.F1, PRA1.G2, PRA8, PRE5, PRK, PRK3, PRK5, PRK6, PRN, PROT1, PRP2, PRP40A, PRR5, PRX52, PRXCA, PRXCB,
PSAD-1, PSAE-2, PSAF, PSAG, PSAO, PSB29, PSBO2, PSBR, PSBX, PSD3, PSEUDOSRKA, PSK1, PSK6, PSY1, PSY1R, PTAC12, PTAC13, PTAC16, PTAC17, PTAC18, PTAC2, PTB1, PTEN1, PTF1, PTR5,
PUB19, PUB22, PUB23, PUB9, PUM14, PUM15, PUM18, PUM21, PUM22, PUM7, PUP1, PUP3, PUP4, PUP6, PYD4, PYE, QRT1, QWRF4, RAB6A, RAB7A, RABH1a, RAC6, RAD9, RALF23, RALFL15,
RALFL19, RALFL22, RALFL32, RALFL33, RAN1, RAN4, RanBPM, RAP, RAP2.4, RAT5, RAV1, RAV2, RAX2, RBCS1A, RBL, RBL15, RBL2, RBL4, RBOH F, RBP1, RBP47B, RCAR1, RCI2A, RD19, RD21A,
RD28, RDM4, RDR1, RDUF1, RECQ4B, RFC1, RFL1, RGA1, RGF2, RGF7, RGF9, RGL3, RGLG3, RGP3, RGXT3, RH8, RHA2A, RHD4, RHD6, RHL41, RHS12, RHS13, RHS18, RIC10, RIC3,
RIC5, RIP2, RIP3, RIP4, RIP5, RK2, RK3, RKD2, RKD4, RKL1, RLK, RLK1, RLM1, RLP20, RLP22, RLP23, RLP24, RLP31, RLP36, RLP47, RLP48, RLP49, RLP50, RLP55, RLP7,
RLP9, RMA1, RNS3, ROP1, ROP2, ROP9, ROPGEF11, ROPGEF13, ROPGEF3, ROPGEF4, ROPGEF6, ROPGEF8, ROPGEF9, RPA1A, RPA2, RPB5E, RPL, RPL18, RPL23AA, RPL24A, RPP13, RPS15, RPS18C, RPS4, RPS6,
RR13, RR19, RR2, RR20, RR22, RRG, RRP4, RSH3, RSW10, RTFL1, RTFL13, RTFL15, RTFL18, RTFL8, RTM3, RUG3, RUP1, RWA1, RWA4, RXF12, RXF26, SAG18, SAG21, SAG29, SAHH2,
SAL2, SAM-2, SARD1, SAUR19, SBE2.2, SBP3, SBT4.12, SBT4.13, SBTI1.1, SCD1, SCL14, SCL8, SCP2, scpl10, scpl18, scpl20, scpl23, scpl29, SCPL32, scpl35, scpl36, scpl38, scpl46, scpl47, scpl48,
SCPL51, SCRL23, SCRL27, SCRM2, SDG4, SDH2-1, SDH4, SDN2, SDP1, SDR4, SEC, SEC15A, SEH1H, SEOa, SEOR1, SERAT1;1, SERAT2;1, SESA5, SEX1, SFP1, SGF29b, SHB1, SHD, SHH1, SHP1,
SHR, SHT, SIAR1, SIB1, SIEL, SIGF, SIM, SIP1, SIP2, SIP3, SIP4, SK13, SK21, SK42, SKIP1, SKIP5, sks10, sks11, sks12, sks14, sks15, sks16, sks18, sks4, sks5,
sks8, SKU5, SLAH1, SLAH2, SLY2, SMAP1, smB, SMU2, SNC1, SNI1, SNL2, SNL4, SNOR105, SNRK2-8, SNRK2.5, SOS2, SOS3, SOT16, SP1L5, SPK1, SPL14, SPL3, SPO11-2, SPP1, SPPL5,
SPT, SQE3, SQS2, SR1, SRF4, SRF5, SRF7, SRO4, SRP2, SRS5, SRS7, SS3, SSP5, STN7, STO, STOMAGEN, STP11, STP12, STP14, STP6, STP9, STY2, STY46, SUC2, SUE4,
SULTR1;2, SULTR1;3, SULTR2;1, SULTR3;2, SULTR4;2, SUMO2, SUP, SUS3, SUS6, SUVH9, SVB, SVL5, SWEET10, SWEET11, SWEET2, SWEET7, SWEET8, SWEETIE, SYN1, SYP125, SYP131, SYP21, SYP31, SYP71, SYP73,
SYTB, SYTC, SYTD, TAA1, TAF11, TAR2, TAT7, TBL1, TBL11, TBL13, TBL20, TBL27, TBL3, TBL34, TBL4, TBL43, TBP1, TCP15, TCP24, TCX2, TEL1, TGA10, TGG2, TH1, TH8,
THH1, Tic62, TIF3H1, TIM17-1, TIM23-3, TIM44-2, TIP1;3, TIP2, TIP4;1, TIR1, TMAC2, TMN6, TON1A, TOP1BETA, TOP3A, TOP6B, TOPII, TOPP6, TPP2, TPPF, TPPG, TPPJ, TPR1, TPR12, TPR13,
TPR14, TPR7, TPS04, TPS10, TPS11, TPS21, TRE1, TRFL4, TRFL9, TRH1, TRM22, TRM23, TRM28, TRM34, TRM4, TRX2, TRXF2, TSB2, TSBtype2, TSD2, TT10, TT12, TT16, TT4, TT5,
TTG2, TTL1, TTL2, TTL3, TTN1, TTN8, TUA4, TUB8, TXND9, TYRDC, TZP, U6-29, UBA1, UBC10, UBC14, UBC20, UBC36, UBC9, UBP11, UBP23, UBQ10, UCC2, UCC3, UCH2, UCH3,
UF3GT, UFO, UGD1, UGD2, UGE1, UGE5, UGP1, UGT71B8, UGT71C2, UGT72B3, UGT72E1, UGT73B2, UGT73B3, UGT73B4, UGT73C1, UGT73D1, UGT74E2, UGT76C1, UGT76D1, UGT84A3, UGT87A2, UMAMIT13, UMAMIT20, UMAMIT21, UMAMIT25,
UMAMIT29, UMAMIT34, UMAMIT35, UMAMIT36, UMAMIT37, UNE1, UNE10, UNE14, UNE17, UNE2, UPB1, UPL6, UPL7, UPS1, UXS1, UXS3, UXS5, VAG2, VAM3, VAMP727, VDAC1, VDAC4, VDD, VEL1, VEL2,
VFB1, VIM1, VIT1, VPS24.1, VPS24.2, VPS28-1, VPS60.1, VRN5, VSR2, VSR6, VTC5, WAG1, WAG2, WAK3, WAK4, WAKL10, WAKL3, WAKL5, WAVH2, WNK1, WNK2, WNK9, WOX10, WOX14, WOX2,
WPP2, WR3, WRI4, WRKY12, WRKY14, WRKY19, WRKY24, WRKY27, WRKY29, WRKY32, WRKY35, WRKY41, WRKY47, WRKY48, WRKY53, WRKY57, WRKY58, WRKY59, WRKY6, WRKY61, WRKY62, WRKY64, WRKY65, WRKY68, WRKY71,
WRKY75, WUS, WVD2, XERO1, XF1, XI-I, XIP1, XLG1, XND1, XPL1, XRCC2, XRN3, XRN4, XTH11, XTH14, XTH17, XTH18, XTH2, XTH20, XTH24, XTH29, XTR6, XYL4, YAB2, YDA,
YLS5, YLS7, YLS9, YSL1, YSL2, YSL3, YSL6, YSL7, YUC1, YUC10, YUC11, YUC5, YUC6, YUC8, YUC9, YY1, ZF14, ZF2, ZF3, ZFN2, ZFN3, ZFP3, ZFP4, ZIP10, ZIP3,
ZPR1, ZPR3, ZW18, ZW9
